# Muscle Cells

Organism: Rattus norvegicus
Source: miEAA, miRWalk Organs mature

microRNAs (15):
rno-miR-221-3p rno-miR-31a-5p rno-miR-222-3p rno-miR-16-5p rno-miR-208a-3p rno-miR-214-3p rno-miR-21-5p rno-miR-133b-3p rno-miR-322-5p rno-miR-145-5p rno-miR-27a-3p rno-miR-195-5p rno-miR-1-3p rno-miR-133a-3p rno-miR-15b-5p
